Organism: Caenorhabditis elegans
Source: WormEnrichr library Coexpression Predicted GO Biological Process 2018
Set type: genes predicted for the term from their co-expression with genes already linked to it

Genes (103):
act-2, ani-1, apc-1, ari-1.3, aspm-1, bath-42, bmk-1, bub-3, capg-2, cdk-1, cdl-1, cid-1, cku-70, ctf-4, cyb-1, cyk-4, ddx-17, drsh-1, dscc-1, dsh-2, efl-1, eftu-2, emb-5, ergo-1, F13B12.1,
flh-1, fzy-1, gmpr-1, gon-4, hcf-1, hcp-1, hcp-6, hel-1, him-10, him-17, hira-1, hsr-9, icp-1, ify-1, isw-1, kle-2, knl-1, lex-1, lin-35, lin-53, lin-65, lmn-1, mat-3, mcm-10, mcm-4,
mcm-7, mes-4, mis-12, mtr-4, mus-101, nasp-2, ndc-80, npp-10, npp-15, npp-19, npp-5, orc-5, pash-1, pcn-1, pig-1, plk-1, pold-1, pole-1, pri-1, prmt-9, prp-31, rba-1, rnh-2, rnr-1, rnr-2,
rpa-1, rpa-2, rsp-7, scc-1, sdc-1, set-1, sftb-1, skp-1, slc-17.2, spd-2, spd-5, spt-16, srrt-1, swsn-2.2, syf-3, tba-1, tdp-1, tftc-3, tim-1, toe-2, top-2, ubq-1, ulp-2, ung-1, vrk-1,
wdr-5.1, zen-4, zyg-12

Set: mitotic spindle checkpoint (GO:0071174)
